Set: hsa-miR-1225-5p
Species: Homo sapiens
Database: Harmonizome dataset TargetScan Predicted Nonconserved microRNA Targets
Link: http://www.targetscan.org/cgi-bin/targetscan/vert_70/targetscan.cgi?mirg=hsa-miR-1225-5p
Set type: microRNA
Association: target gene-microRNA associations predicted using nonconserved miRNA seed sequences
Measurement: association by computational motif search

Genes (237):
ITGA6, CXorf38, STAMBPL1, WASHC5, PCDH11X, ANP32A, IFNG, IL33, STPG4, ATOSA, IGFL2, CAPN7, KDM3A, FAS, TRABD2B, TMEM135, ALOX5, ARHGAP18, SLC35A5, HLA-DOA, PSME3IP1, BEND4, ZNF189, ANKS1A, PLTP,
BACE2, NECTIN4, MBTPS2, RHEX, ZBTB24, EYA2, ANKRD1, AP3D1, MCTP2, MRPS10, HCN3, SCPEP1, CSRP1, SOX9, ENAM, CCNL2, UBA3, ODR4, DCAF1, TRIM4, HPSE, PDCD7, RBL2, NIPSNAP2, SLC25A32,
PGCKA1, ZBTB1, SLC25A46, TEP1, RNF103-CHMP3, DNAJB3P, BEST1, FBXL12, CEP162, ARL17A, KIF7, ATP2B1, CHMP3, GPR137C, C17orf78, C19orf84, CFAP97, QTMAN, CDIN1, ANKRD34C, VAX1, ABLIM3, SLC7A6, ZNF37A, SLITRK1,
EPS8L2, COX7B, METTL9, NKX3-1, TRMT1L, BBS5, RAP1GAP, MORN4, NMUR2, SAMD9, NPY2R, IFT80, PLEKHA5, LEF1, STAC2, LECT2, PTCH1, EIF4H, CENPU, FAT4, NR1H4, AMIGO1, SELPLG, ELOVL2, EOLA1,
UBE2D4, KIF20B, ACBD7, SLC5A9, RFFL, MMP14, MPZL1, ODAM, SAA2, ZCCHC12, DPH3, ZBBX, NR1I2, PLAC4, ZIC1, SPCS2, RAG1, ASPH, CALCRL, FKBP14, SMIM8, SNX7, ZNF527, IKBIP, SLC30A7,
GOSR2, RMI2, LSM5, CREB3, FBXO33, GOLM2, TMX4, RGR, MMAA, SLC4A1, NID2, TECPR2, SEC61A1, ZNF548, BARX2, IQGAP2, KANSL1L, PGAM5, WFDC1, SUCNR1, SEMA6D, STAR, ZCCHC18, MRPL19, HSD17B11,
DDX46, SLCO1B3, RNF141, GNAT1, NFAT5, ZNF112, RAB3GAP1, CD151, PITPNA, MRPL10, MRPL48, MSANTD4, PSME4, SASH1, ASCC1, GNPDA1, PROK2, PXT1, PPP1R1A, LUZP1, SLC2A13, GFAP, LRRFIP2, CPA4, NSMAF,
BCL2L2, SCML1, MEF2A, TAP2, SCML2, CYP2F1, CHCHD10, DNAJC27, GABRG3, JUP, SPTBN1, MRPL17, ZNF780B, COL24A1, SEL1L3, KDR, DCTN4, LTB4R2, CLDN10, TIAL1, OTULIN, IDH3A, SLC5A7, CCDC146, RBBP5,
OBI1, RPUSD4, IL1RAP, ING1, IL17RB, MED13, DTNA, NTN4, MTRNR2L1, DHX33, ADD2, ABI3, SEC16A, ZSCAN20, TES, GLG1, CUL5, SLC25A13, KCNE3, TMEM200B, PPP1R2, TRPS1, MGST2, MEGF10, CIMAP3,
LOC100506422, BNC2, KCNMA1, KCNK1, FAM110C, HGF, IGLL1, BCL2L11, LRRC8B, ZNF107, CSMD2, TLR3
